Organism: Gallus gallus
Source: Gene Ontology annotations
Aspect: cellular component
Evidence codes: IEA electronic annotation

Genes annotated directly (3):
- MAEL (maelstrom spermatogenic transposon silencer): located in, IEA
- SIN3B (SIN3 transcription regulator family member B): located in, IEA
- SYCP1 (synaptonemal complex protein 1): located in, IEA

GO term: autosome
Any chromosome other than a sex chromosome.
Identifier: GO:0030849
Parent terms: is a chromosome
